Transcription factor: HMX3 (H6 family homeobox 3)
Species: Homo sapiens
Database: ChEA3 tissue library, endocrine glands
Content: genes co-expressed with the factor in samples of this tissue

Co-expressed genes (300):
AC092638.2, RP11-98D18.7, AC024162.2, RP11-12N13.2, HMGN2P13, RCBTB2P1, MEMO1P4, RPL23AP33, RP11-318I4.2, RP11-108B14.1, OR13K1P, AC009892.9, OR11H5P, FTH1P9, HPRT1P1, RP11-746P2.3, OR4E2, CYCSP17, OR5B3, RP11-419M24.4, WFDC10A, RP11-339A11.3, AC004899.3, PFN1P9, KRTAP19-6,
MTND3P5, GJA10, HMGN2P21, CYCSP41, RP11-485O14.1, TTC39CP1, KRT18P20, NDUFS5P4, OR9L1P, CYCSP49, TSPY1, CER1, GRPEL2P2, CTD-2320J21.1, RP1-196A12.1, RP4-724P12.1, MTND6P13, RP3-419C19.3, RPS15AP18, GRPEL2P1, AC106883.1, RP11-420H19.1, KB-1433G4.1, RP11-163O19.16, AP000641.1,
RPS17P8, RP11-463J7.3, RP11-360A9.3, RPSAP64, OR4C14P, RP11-241M13.2, RP11-216M21.8, RP11-468N14.11, PRAMEF22, RP11-466J24.1, OR4A8, FRMD8P1, RPL6P5, RP11-467I20.4, RP11-646J21.7, CTA-415G2.2, RP11-97I14.1, RBMY1J, MAGEA7P, RP11-173D3.3, OR2T27, TSPY17P, RPL30P9, OR1D3P, ADIPOR1P1,
IFNL3, IFNA7, OR4A19P, RPL30P12, TCP11X3P, RP11-290L1.7, HSFY4P, RP11-959F10.6, OR9M1P, RP11-324E6.4, RP11-506K19.2, CT45A2, OR7A3P, RP11-157B13.13, RP11-157B13.3, KRTAP26-1, OR4C7P, AC108059.1, RP11-282M24.1, SQSTM1P1, HOXB1, OR51T1, OR4K13, RP11-598D12.5, OR10Q2P,
AC123900.2, SOX14, SPRR2G, RP1-249C1.1, NEK4P3, RP11-123G9.1, OR1E2, SRSF1P1, OR4A21P, RP11-186O14.7, DEFB123, RP11-793L10.1, CTD-2564P9.3, OR13C7, NKX1-1, RP11-758B24.1, AC003045.1, AC004074.4, OR9K2, RP11-386B1.1, RP11-478B9.2, MTNR1A, AC002069.6, HSPE1P21, RP11-241I20.4,
CTC-498M16.3, PRAMEF9, KRTAP20-1, KRT19P3, CH17-53B9.4, HMGN1P5, RP11-226P1.1, SGO1P2, IFNA2, KRTAP13-4, SPINT3, OR7E160P, NEUROG1, RP11-294J22.5, RP11-123J14.1, RP11-641A6.8, IFNWP15, GUSBP12, RP11-42L13.3, OR11N1P, PRR21, RP11-746P2.6, RFPL4AP5, AC068042.1, OR2W5,
APOOP2, RP11-566F5.1, KRTAP4-4, RP4-777G9.1, AC007967.3, RP11-34P1.4, RP4-604G5.3, OR4F8P, RP11-393M18.5, DUTP3, SDCBP2P1, RP11-633G11.1, RP11-476J6.1, RP11-598O8.1, MTATP6P9, OR4K5, LLPAC-136A2.1, RP11-265D20.1, RP11-467M13.3, CRIP1P3, RP11-471G13.5, OR7D4, RP11-55C6.1, GAPDHP57, KRTAP19-5,
OR56A4, OR9Q2, RRM2P4, RPS3AP3, ZYG11AP1, RP11-428G5.1, SIGLEC7, ERVW-2, SETP15, MTND3P12, LAMTOR3P1, RP11-361M10.4, NUP58P1, RP11-128A6.3, RP3-354J5.3, HELT, POLR3GP2, CXCL1P1, HMGB3P13, KCNK18, RP11-408A13.2, RP11-618M23.1, CTD-2571E19.3, CNOT4P1, RP11-317M22.1,
PEX12P1, RP11-126O22.8, RP11-715F3.1, DUX4L31, RP11-424I3.1, SLC25A15P1, RP11-561N12.8, ZSWIM2, RP11-448N11.1, RP11-72K17.1, RP5-1053E7.3, ACTR3BP6, RP11-417D4.1, BAGE5, EIF4BP1, OR4A47, MARK2P5, VENTXP2, GCSHP2, RP11-275O18.1, OR8Q1P, IL9RP4, DUX4L45, RP11-356M17.1, FAT1P1,
GYG1P2, RP11-184C23.1, RP11-12D5.2, CTD-2160D9.1, RP11-7G12.2, EEF1A1P37, OR7G3, RP11-90P16.1, OR9I3P, RP5-859I17.3, AC138517.5, DEFB105A, RP11-111N20.4, KRTAP8-1, RP11-864N7.1, RPL29P32, CTA-326K9.1, RPS2P25, RP1-292L20.2, RP11-59D5__B.3, CTD-2020P22.1, RP11-561G1.3, OR5D3, LL22NC03-75A1.9, OR10T1P,
OR11H12, AP000435.3, KATNBL1P1, SDR42E1P5, RP11-436P7.2, AC103563.7, RP11-326K13.2, CTD-2314B22.2, SALL4P5, LINC03043, POTEB2, MTND4P17, RP11-10A2.1, OR52L2P, RP11-1180F24.3, HMGN1P19, ZNF736P1Y, BMP15, NANOGP10, AK3P4, SLC25A51P3, KRTAP22-2, H3P41, KRTAP27-1, RP11-219H23.2,
RP11-654F3.1, RP11-571E6.1, COPS8P3, AF038458.4, DEFB126, CTB-161J7.1, UBFD1P1, TSEN2P1, COX6CP3, RPS4XP12, MC3R, CTD-2535P7.1, RP11-707O23.5, AC139712.1, AC006987.5, RP11-571I18.2, RBMY2NP, NAMPTP2, OR4C46, RP11-192C21.3, ENSAP3, WDR95P, SNRPGP20, EIF4A2P5, OR6S1
